# SARS

Organism: Homo sapiens
Source: Enrichr library Rare Diseases AutoRIF Gene Lists
Set type: genes associated with a disease
Resource: https://amp.pharm.mssm.edu/geneshot/

Genes (114):
MTOR, TBK1, MBP, BAD, RARS1, PDC, STAR, RHO, HLA-DRB1, MSC, CD86, CCL3, EGF, IRF3, AHR, MALL, CRP, SARS1, TERT, EGFR, TRPV1, C3, HLA-B, CAPS, BCR,
TOP2A, CLEC4M, VIP, SIX3, ADM, TNF, CD34, POMC, ANG, TLR3, MMUT, TGFB1, SRI, MX1, GAN, BAX, MAK, PALM, HLA-A, FURIN, PTGS2, DPP4, MOK, MARS1, CXCL10,
MARCO, ADAM17, NTS, CD14, ISG15, CCL2, TANK, CALU, MAL, ACE2, IL10, CCL5, APC, KIT, FRY, TLR7, TLR4, REN, COIL, CDK4, GAPDH, TG, KDR, C2, NPS,
PLP2, VIT, TRAF3, BID, PAX6, IKBKB, FAS, CEACAM1, CD68, CHIA, CDK2, STAT3, RAN, CCR7, SPR, ERBB2, HMGA1, MYC, KY, CA2, CASP3, C6, CPE, UBC, STAT1,
PIP, CD40, CD4, IL6, PTS, TMPRSS2, CXCL9, FOS, FGL2, ACE, POLE, TYR, MIP, CCR5
